# ocular albinism with sensorineural deafness

Organism: Saccharomyces cerevisiae S288C
Source: Alliance of Genome Resources disease annotations
Evidence codes: IEA electronic annotation

An ocular albinism that is characterized by deafness and vestibular dysfunction and has material basis in digenic inheritance of a mutation in the transcription factor gene MITF on chromosome 3p13 and in the tyrosinase TYR gene on chromosome 11q14.3 that MITF regulates.

Associated genes (1):
- RTG3 (Rtg3p): implicated via orthology, IEA based on Mitf (Mmu)

Identifier: DOID:0090100
Synonyms: autosomal recessive Waardenburg syndrome type 2, with ocular albinism; autosomal recessive Waardenburg syndrome type II, with ocular albinism; deafness and ocular albinism; digenic Waardenburg syndrome/albinism; digenic Waardenburg syndrome/ocular albinism; digenic Waardenburg syndrome type 2A with ocular albinism
Parent terms: is a ocular albinism 1; is a autosomal dominant disease; is a digenic disease; is a sensorineural hearing loss
